# basal ventral medial nucleus

Organism: Homo sapiens
Source: Harmonizome dataset Allen Brain Atlas Prenatal Human Brain Tissue Gene Expression Profiles
Set type: tissue
Association: gene-tissue associations by differential expression of gene across tissues
Measurement: gene expression by microarray

High expression (1638):
SLC34A3 OR6C2 MDN1 THUMPD3 ZNF441 NUDT18 INTS4P1 KIRREL3 TUB DHRS12 ADARB1 PCDHGB2 IRF4 LAMTOR2 GCKR CYP19A1 MAST2 ALLC DEAF1 SUMO3 CYSTM1 GNS SLC24A3 SERPINC1 ZNF470
FARP1 LRRC37A4P ACRV1 KLHL41 LOC100129616 LINC02210 CDC42SE2 KRTAP10-5 GRIA4 DNAJC6 CLCA1 WDR83 APP SLC2A3P1 C8orf44 APRG1 NOLC1 DGKI CNTN5 CDKL1 HIPK3 TNIP1 ABR GFRA3 ICMT-DT
SLC35G4 DERL1 UBE2L3 SH2B3 PTBP3 CDR2 DLG5 C11orf87 MTHFD1L PDHB GNAO1 BNC2 ACTRT2 KCTD1 LOC145783 NF2 MGA PANK2 MYH15 METTL21A PKP4 CA10 ATG101 UBE2E3 POU6F2
TDO2 KIF21B CHCHD4 DPYSL5 ZNF512 PRICKLE1 ENDOV AZGP1 TCEAL4 TLCD3A NEXN-AS1 MMAB PEBP1 ADAM23 FABP12 SYDE2 PSD2 CDC37 SPOCK1 TPMT MAP1LC3BP1 PDE5A GLRA3 LRRTM3 SPRR2G
ECHS1 QTGAL WNT2 KCNJ5 YWHAG DENND1A TMEM86A ZMYM4 RNF220 GNLY FTO CLRN1 GALNT17 NUP93 JAKMIP2 HIP1 MED26 UGT2A1 ZDHHC7 RAB25 NEK9 OOEP ARL14 LOC253842 LOC643201
D2HGDH IGFBP5 SLC37A1 PHF24 HOOK2 ARFGAP1 JPH3 ELOC RGS16 MAPK9 CRYBB2P1 VDAC1P1 S1PR2 LTK GSG1L CAMK4 TFPT ARG2 LCE1B TRPM4 KCNJ1 APAF1 CCM2 CARS2 TP53AIP1
TBX18 RANBP9 CEP170P1 ZFYVE19 OPRK1 NOL7 TMEM127 ATG4B SNRNP35 LOC643997 FKBP9P1 AGPAT3 PNOC OXCT1 IL17REL TECPR2 CARM1 NDRG3 PSTPIP2 STK32A NAGK RBM19 MED24 PAK6 LOC51145
DROSHA UBE2D4 RPGRIP1 DCAF4 ITPA GHR TPM3 SLC35B1 DUSP22 ALDH1B1 ACTRT3 PPARD TAS2R30 MYO1B UTRN GUCY2D AGXT2 PIN4P1 PMS2P4 VAT1 TANC2 SPTLC2 UMODL1 MRPS18B SPRYD7
RNF152 LRFN5 SNX30 RRP36 EID2B DMTN MZT2B TMPPE IGSF21 WDR41 GALNTL5 PRKG2 OR8U3 NME2P1 NPTX2 MANBAL LOC729603 SERPINE1 RPS26 UBE4B C1orf198 OTUB2 TSPAN1 PRPS1L1 SGMS2
RABIF NME2 TOM1L1 WAC-AS1 LRRC66 STUB1 CRTAC1 IDI2 LINC01096 DUOX1 PHPT1 FBP2 ITFG1 DEFB136 LRRC37A3 FRMD5 PTGR3 AFG3L1P SLC12A8 TPM3P9 NUDT9 ZBTB34 ZBTB11-AS1 FBXO16 DNLZ
LOC100130093 C11orf24 PCYT1B FAM25A GATD3 C14orf119 RASSF5 LCMT1 LOC100133920 AKAP12 VTI1B TNNC1 ZNF488 PER3 MAP1LC3B CIT MAP3K4 FLYWCH1 RAB3A LOC389834 STK24 GLI4 CALML3 ZNHIT1 PDZRN4
OPTN DDIT3 BABAM1 GRXCR1 PEX39 TFG LCE2A FAM209A SKP1 FAT3 PAH SLC25A21-AS1 MED10 LOC100268168 CLMN SEPTIN4 DNAJC8 HOMEZ STAC NSG2 TIMM23 CITED2 ZNF69 GPR107 RIMOC1
FOXP2 TMPRSS15 SYT13 NHLH2 USP49 TNNI3K SPATA18 SMPD5 DNMT3L HMGB3 DPYS ATP12A GNAZ BLMH GLB1L3 EZHIP ANKS1A AQP11 CFAP263 SLC9B2 ZNF233 KLF6 LOC391722 AMZ2 FAM120B
ZNF790 PADI2 NBL1 SMURF1 CCDC137 CCDC196 SFXN3 SNAPC5 SPATA31C1 CCDC12 TEX2 EVL MARK4 MROH8 BTBD1 EHD4 ST20-AS1 LOC100130746 PPP1R7 SNX21 LYPD6B KAZALD1 LYPD8 DOK1 GUK1
CYGB MAML2 RASL11A RTTN BRD4 ATP6V1H PHYH KRT12 SLFN12L PPP2CB ZFYVE21 SYNJ1 HBEGF COA7 CST6 LOC441052 NAP1L6P RAB40B TRABD2A TTC4 CYP2C8 DNAJC5 TSPEAR PMM1 ZIC3
LOC728327 TPH2 GNAS RRS1 ANKS1B PFKL RNASEK CNTN6 IL1B ACTL7B PLCXD1 GNL2 LOC400590 GRID2 POLR3H ERICH4 AKTIP LOC150519 KCND2 LOC729722 LOC100133091 FOXN3-AS1 HK3 WBP11P1 NAV1
RNF2 IFT27 KCNA4 PARD3 TRAK1 NUTF2 CCDC166 RTN4RL1 RPS6KA1 PDRG1 NQO1 PRR14L TJAP1 CRISPLD2 FBXL15 FLYWCH2 MCHR1 PTGR1 IGSF22 VOPP1 GGPS1 BOK CHRM2 MAN2B2 CFAP144P1
MAP2K4 CCDC92 CHST1 PALM3 DNAJC13 GFOD2 TMEM242 LOC649294 ZAP70 OR2H2 CORIN EMC3 DRC12 ZDHHC11 NDUFV3 ST7-AS1 MGST3 MGAT4C PEF1 TLN2 CACNA1F NR2C2 ZNF471 DMBX1 UBE2D2
ACO2 KDM2A LOC375196 CIBAR1 ARL3 ZRANB3 SMPDL3B ARHGAP5-AS1 SPATA42 MYL6B ATXN10 ARPC5L FH RCOR2 LOC100134173 REXO2 RASGRP2 RAB1A BMAL1 UTS2 AAGAB TMEM8B ZNF839 IL10RB-DT ZDHHC16
BNIP1 BCAT1 GUSBP5 IL1R2 CHN1 FAM120A2P COX6C RRN3P1 ADHFE1 EEF2K WSB2 ZNF385D LCE2C CBLN2 ATP6V0D1 COMMD1 NAA20 CUL9 MAGIX RAE1 KLHL5 KMO PLEKHA8 ZNF663P RAB3C
LINC00652 CCNYL1 PCSK7 AGMO PNKP SLC25A5-AS1 GABRA5 NFE2L1 DTX2P1-UPK3BP1-PMS2P11 CMSS1 TSR3 NCOR1 P2RY6 POTEF NDUFAF1 PTH2 DNAJC16 GPER1 TUBB8 MID2 ZNF182 RORA FAM209B BORCS5 SMG5
PALM2AKAP2 MYOT PAX8-AS1 SIKE1 STAB2 CCNI LOC344967 PGP NDUFAF6 DENR AHSA1 PAMR1 ITPK1 IQCE PDGFA CRELD2 MC4R COG8 TARS1 ARHGAP1 ZNF540 MYOF RBP5 PITPNA ERCC6
COX10 PDGFRL SOD2 SNX17 ZFYVE27 IMMT RIPPLY1 CEP104 NRXN1 BMERB1 NMNAT1 VPS25 CFDP1 MSL1 MRTO4 KLF2 SPTSSB PSMC1 MTUS2 MATCAP1 DCAF6 KLF12 RASA4CP VMAC PLAAT1
TTLL11 AKAP8 MACIR BEX3 LINC00997 HTR7P1 ADM2 CTNND2 GALNTL6 CCDC68 ACOT4 RASD1 LARP4B NSD2 C6orf58 KITLG HERC2 SOWAHD MYH10 ZNF653 SNAP47 KIF3B TMEM192 SREK1IP1 CYB561A3
LOC728613 ST3GAL2 KCTD2 SAE1 AGAP1 ASIC1 MRAS FTH1 SERINC3 LMTK2 SLX9 SLC29A4P1 RIMS3 UBL5 TPRG1L FKBP1B TSPAN33 P4HA2 UCP1 SLC4A5 BABAM2 MTOR SARDH FECH PSMG3
POLR2I IRX4 NUP43 AGPAT1 DNAH1 SIK3 SLC9A7 TCEAL6 MSANTD3 POP4 NDUFB9 ABHD12 RRAGB CFAP410 PERP SCOC PPP1R12B SLC35F3 MICOS10 RRAGA LINC00545 CAMK1D RP9 LY75 TARP
COX4I1 LINC01341 PLPP6 MTFR1L IL7R COMTD1 TADA3 TCEAL2 RPSAP15 TMEM169 LSMEM1 GJD4 DCBLD1 PRKRIP1 PSMC1P9 CDKN2D ARHGAP4 IRF5 ENPP7 BTBD3 DOCK6 CLTA ESYT3 MRPL28 MTERF2
MGAT4B CIP2A NEGR1 ADRA1B PLEKHA6 EID2 LOC100130285 ARSD TMEM161A SLC35C1 PARP6 TMEM163 TAS2R5 WLS THAP8 ZNF280B OAS2 ANAPC13 OR3A1 CRYGD BMS1 PPP2R2D PARK7 LCOR TP53BP1
ARL2 TNPO3 OR2L2 PAM ADAM19 PIGW PCDHB1 C19orf44 TRIM68 BEX4 ST20 PPP1R2 PIK3R3 CARD9 ACYP1 KIAA1191 SMPD3 DEFB126 CDK10 NCS1 PRKN WDCP CTNS SPTSSA AKAP6
MYO3B UBE2G1 FAM227B SFTPD HK1 CDK7 BASP1 STRA13 PAQR9 DYNLL1 FAM161B PRKAR1A ZNF57 TAF7L HAGH AGBL5 PPIAL4G CTXN3 MC1R CETP ABCA17P NDUFAB1 ARLN KNOP1 LRBA
STRIP1 TAFA1 PPHLN1 FAM149B1 GNB2 BASP1-AS1 PROCA1 ZSWIM1 MFAP3L STARD6 IGFBP1 XPNPEP1 POMGNT1 COG4 TSTD3P ICA1 TUBB2A ABTB3 RHEBL1 ZNF280A LIN52 ANKRD42 PPIL1 GRIN1 CRHR1
ACAT1 MYOZ1 TRRAP HDC TMEM47 MRPS17 DKK2 VPS41 CDC50B DYRK4 RTL5 SYN1 NRSN1 ACBD6 CLDN20 TSSK2 GLB1L LGI4 ZFP57 NKIRAS1 DLGAP4 ARSI TAMM41 ARMH1 SLC35E4
OLFM2 ATXN1 MYO16 SPANXD DDHD2 ZFP30 MAGED4B SCO1 OTX2 MAST4 KREMEN1 PNMA2 FRRS1L SIRT3 CARD19 PDILT LINC00623 SLA2 FUCA1 SDC1 MAP3K9 PIGC WDR1 ATP1B3 RFPL1S
INSYN2A EXOG FNIP2 CFB TMSB10 COQ7 PAPSS2 MMP23A RTL3 NMNAT2 SLC22A14 FRY LINC00900 COLGALT1 PLCB2 ZNF542P PLEKHH1 CETN4P OR2T1 SNX11 C19orf47 RNF180 FBXO36 EIF3J KIF17
YAF2 UBE2J2 MRPL55 SH3BP5 LINC00689 ANKEF1 CLIP3 LIN37 C3orf18 KAT14 KARS1 ABCA3 CFAP20 MTMR2 SRP54 MTPN LYSMD2 EPCIP LOC400684 ADAMTS2 ZSCAN12 FIG4 ABCC11 PTPN3 PANK1
DEFA5 KCNQ3 EOGT ARHGEF7 CAMK2B CEP83-DT ZNF774 POLR1A ARV1 RGS8 RFPL4A CRCP B3GNT7 DYNLL2 FKBP8 SSR4P1 STMN3 ARF1 TNFAIP1 PSORS1C1 QPCTL NOX1 LGI2 EXOC3-AS1 GOSR2
PFDN1 KPNA3 YIPF1 ARCN1 GRIN3A NEIL2 UBE2Q1 KCNK10 SEMA6A TBC1D17 TMEM50A BRICD5 FTH1P20 VSIG1 REPS1 VCP KATNIP ADAM30 COL4A2 HMGB3P22 LOC100132062 PLOD1 MILR1 CACNG1 LIN7A
EIF3C TLL2 ATP5MC3 TRPV1 KRTAP19-4 PHKG2 METAP1D TAL1 EIF4G1 PTCHD4 CCL27 AP2A2 ADGRL2 LOC100288929 RRP1B PDHA1 SH3KBP1 GRB10 MAP3K13 SLC15A2 MAPT IDI1 PTPRN2 PUSL1 TTC19
C19orf73 HSPA8 IKZF4 GPA33 CYP24A1 LOC148430 LOC728485 CEP250 BEGAIN TGFBR3 UQCR10 ALDH8A1 C22orf23 ATP5PD C5orf22 FOXI2 DUSP19 AVEN LINC02716 JPT1 CCDC177 TEX35 SDHAP1 TUBB7P HMGB3P6
HSD11B2 PMS2P5 TMC7 GTF2E2 UNCX PRRG3 AHCYL2 LARP6 EDF1 GALNT14 MTCH1 TXNL4A AVL9 AKIP1 DNAJC21 ST8SIA6 ANKRD31 RNF7 SESN1 SMPX SPANXA1 ATP5PB DENND2A ATF2 RPGRIP1L
FAM222B CLIP2 AARSD1 PGAM1 NSG1 LGMN BACE1 METTL5 NOVA2 IL10 ETFA KLC1 NMRK1 ZP3 CYP46A1 ZNF229 CIBAR1P2 CDC42BPA LY6G5C GTF3C6 MTCH2 PGAP4 DSG1 SNN PRKAR2A
DOK4 HABP4 C8G TXLNB BPGM CSNK1G1 SMARCAL1 U2AF2 RAB11B RND1 SRPK1 LRATD1 KCNC4 ZNF114 ST6GALNAC6 LRTM2 KCNC3 SPTBN5 DOCK3 ABCF3 DPYSL3 LOC728024 HMGB3P27 NOM1 SDC3
H1-6 C11ORF48 ADGRL1 COX19 HOXA11 PAXX CEP170B PLPP1 SCML4 PAF1 SPATA33 ASB12 CDC34 LDHD GABBR2 GTF2A2 ZNF558 SPACDR CPNE5 ATAD3A ZNF544 CCDC87 PGAM4 SRRD NDUFA8
LOC100128775 AMBRA1 PARP8 ZNRF1 IL1RN ERICH5 CAPN2 APOOL MAPRE2 DGLUCY PINK1 GARS1 STX1A CRH ZNF792 ERAP1 THOC5 NUDT15 ADAMTS18 HAPSTR1 RTN1 RFX1 ALAS1 LSM4 TMEM182
CHML LRP11 TUBAP2 MRPL18 FOXS1 PMS2P1 MOS UNC13A NREP SAMD5 CLSTN1 SDHAF4 TP53I3 PDE6D SLC16A4 PITPNB ACOT7 CLUH MEF2A RIMS1 OR10Q1 PRR16 PROK2 COX17 CLDN7
RALB PRKACG GTF2A1 FAM171B LOC645181 YKT6 SLC25A19 PKIA LOC729739 MRPS24 ZNF320 PSMC1P4 STK40 CCM2L COA3 CDKN1C CCDC90B UPRT LGALS12 SYNE3 ZNF473CR LOC730234 POLR1G KCMF1 SLC29A4
STMP1 RASSF1 SIRT6 GPR25 LOC339803 ATE1 LRRC74B MRI1 NAG18 SLC31A2 METTL2B AQP7 TBPL1 PMS2P2 CD244 TMEM52 CRACR2A CFL1P1 NXPH1 CPNE8 ADORA1 PSMD9 CATSPERD USP20 SLC14A2
RAC3 B3GALT1 EGR4 GOT1 LKAAEAR1 CLYBL CKMT1B EPS15 ZNF532 CAPZA1 FAM13A-AS1 RNF217 EEF1A1P24 SCAPER FNDC8 SULT1E1 FDX2 TSNARE1 KATNAL2 DDX25 TESK1 NPLOC4 SPDEF ORM1 FAM184A
PRRG4 PLEKHB2 CHD5 CT55 TRIM67 LINC01001 MFSD8 LURAP1 PITRM1 MYL6 CFAP157 MFSD11 STRAP KCNMB3 CCBE1 FLOT1 UBE2V2 CCT5 GPR61 VPS26A RARRES1 RGMA PGM2L1 SNAP29 SH2D5
YWHAH RAB3GAP1 TCF7L2 LOC644189 RGS2 PROS1 PRELID2 NPY6RP TIMM17A DUSP6 FER1L4 LINC00852 HTR7 IL22RA1 TMEM248 NEFL GSK3B SCN8A STS LONRF3 IL18 FADS3 TRPM6 TPM1 PRRC2B
KRTAP1-4 LOC100289350 CTAGE1 UBTD1 OR1L4 LDAF1 MGC24103 HPS1 WIZ CHGB LRTOMT CNDP1 NUDT16L1 MRPS26 STAMBP STK36 PLB1 STOML3 INPP5F MXRA7 RAD17 COA8 STMN1 MAPKAP1 CPNE4
SSU72 NRIP1 CCHCR1 NOP56 HAS1 GRID2IP RTL8A PYGB SVIL USP22 GABARAPL2 HCCAT5 ST6GALNAC5 HLA-DRB3 GNB5 BEX2 PKIB OR4P4 VPS37D GDPD5 SCARB2 ZNG1F RAB6A ZNF423 QNG1
NUCB1 FSIP2 CLDN15 DPM2 C1orf216 NEBL PIGN USP10 SLC25A41 CCDC43 ATP23 CDC16 BANK1 MORF4L1 CD1E CCDC148 EPS8L2 TCAIM ZNF398 RAB33B B3GAT2 AGGF1 ELFN1 CNRIP1 TBC1D16
TMEM230 GLOD4 FRMPD1 SNX2 DNAJC7 ATP5F1E LINC00926 SH3TC1 SHISAL1 EEF1A1P9 VPS53 MGAT5B WHR1 SPRR1A IDH1 LMO1 LINC00632 RNF144B FAM50A CCDC124 DUS4L ATP5MG SPEF2 DNAJB4 ZNF608
HEYL ZDHHC22 C17orf100 DHX58 R3HDM1 OR1G1 EPHA1 FBXW2 TBC1D27P AGL HDAC3 WDFY2 KREMEN2 INSYN1 ANKIB1 POLR2L RNF157 ASGR1 KNCN ZNF750 PCP4 IL17D NTNG1 LOC344382 DCP1B
RAB6B KCNH7 LOC388955 ACTC1 NDUFC2 TRAPPC3 PPDPF ARHGAP23 DMPK NTAN1 LINC00304 IPMK CDC50A PKLR INTS12 SLC6A11 ZFHX4-AS1 CFAP47 MRPL24 BRWD3 MRPS15 FAM95C MPZL1 ZNF582 PBLD
KCNJ14 LOC100270746 GRIK1 ERICH3 LRRC37B FAN1 MYH13 C1orf74 DAGLA CHMP2A DGKH LOC729164 SLC9A5 PLCB3 SP5 KRABD5 SLX4 GPR45 PSME3IP1 MYOM1 RGPD4-DT CHRNA10 LOC100507530 MTIF2 EIF4G2
TMOD3 TINCR NTMT1 ZNF618 RAP1GDS1 GLYR1 CLTCL1 ARL6IP1 SCYL2 NKX3-2 MYDGF CSTL1 COQ10B OR56A5 ENO2 PSMC5 PTX4 STIP1 LRPAP1 DNAJC5B FGF21 ERG28 DMGDH RPL14 TRMU
TFCP2 PPP1R3E HMGB3P24 ATL1 SFTPB DECR2 CSTPP1 HOMER2 OR2T27 SH3RF2 DTNBP1 IRX5 TRHR ZDHHC23 ZNF165 XRRA1 ASRGL1 SYNPO2 ARID1B IQSEC3 ZFHX3 TBC1D2 CATSPER2 RETREG2 PTRH1
MEI1 CCDC160 BDH2 CXCL17 MARS1 UBE2A TRNT1 NMBR SLC25A3 IL36G SLC13A1 KCNT2 CHMP4B STARD7-AS1 SLC60A1 TPPP FIGN OR8H2 NOS1AP CABYR ACER2 MYL12B SPACA9 MOAP1 AOAH
GPR173 IRAG1 ARHGAP27P1 SHOX2 MGAT3 ANO3 PGAM1P5 KRTDAP INPP1 BAG1 FIGNL2 DPCD ADAT2 TP53TG1 UBC OLFML2B RNF8 PGAM1P8 LINC01106 GATC NSUN5P1 RTN4IP1 WDR48 PSMD8 NCBP2
TNFSF8 SERTAD2 LSP1 CNTN4 POU2AF3 TMPRSS9 SLC35G2 TCEA2 HNRNPUL2 OXSR1 MRPL20 PREP NETO2 PRKDC ACOT2 GGCT OTUD3 CSRNP3 DYNC2LI1 ZNF611 KIF5A ANKRD30B MAP2K1 MXRA5 LOC644563
DUX4L3 SCLY MIEN1 SAMM50 MRPL23 FRMPD2 SH3BGRL3 MRPS9 DND1P2 CYLD BAD LOC729317 HLA-A POU6F1 HRAS RDH13 SCMH1 DUSP18 CP ABHD11 ZNF629 KIF3C PBDC1 F11R VMO1
SLX9P1 ANXA3 IP6K3 SULT4A1 GAS2 PCNX3 C17orf58 OLIG3 LPIN2 PDZD7 BICDL1 PPARGC1B NEURL1B ZCCHC2 RPSAP9 LRRC63 IDH3G KCNAB2 CSK SHBG VDAC3 PANK3 SYNPO2L MRPL34 NDUFA1
EBNA1BP2 ALPI VTCN1 DCAF5 TMEM160 CHD4 CENPS GAS7 NUCLEOLIN ZNF18 LCLAT1 FYN CDH18 ANKS6 PRAME SLC25A4 GATA3 FHOD3 ZWILCH PPP4R2 CCDC157 AGTPBP1 VPS16 KLHL34 TCEAL7
FLT3 MRNIP HPS4 CREG2 ZNF575 SLC25A28 VDAC1 PINX1 FKBP2 UROS TNKS BTBD6 CAB39
